# nicotinamide phosphoribosyltransferase activity

Organism: Xenopus tropicalis
Source: Gene Ontology annotations
Aspect: molecular function
Evidence codes: IBA biological aspect of ancestor; IEA electronic annotation

Catalysis of the reaction: diphosphate + nicotinamide mononucleotide = 5-phospho-alpha-D-ribose 1-diphosphate + H+ + nicotinamide.

Genes annotated directly (1):
- nampt (nicotinamide phosphoribosyltransferase): enables, IEA; IBA

Identifier: GO:0047280
Parent terms: is a pentosyltransferase activity
